Androsterone
Homo sapiens, Harmonizome dataset HMDB Metabolites of Enzymes

An androstanoid that is 5alpha-androstane having a hydroxy substituent at the 3alpha-position and an oxo group at the 17-position. It is a metabolite of dehydroepiandrosterone . (Chemical Entities of Biological Interest Ontology, CHEBI_16032)

Link: http://www.hmdb.ca/metabolites/HMDB00031
Set type: metabolite
Association: protein-metabolite associations by manual literature curation
Measurement: association by literature curation

Genes (26):
SULT2A1, UGT1A4, UGT1A3, UGT2B15, AKR1C3, UGT1A9, UGT2B28, UGT1A5, UGT1A7, AKR1C4, UGT1A10, UGT2A1, UGT2B17, AKR1C1, UGT2B11, AKR1C2, AR, RDH16, UGT2B10, UGT1A8, UGT2A3, UGT1A6, DHRS9, UGT2B7, UGT2B4,
UGT1A1
